Organism: Homo sapiens
Source: HGNC gene groups

Members (24):
- AANAT (aralkylamine N-acetyltransferase)
- ASPNAT (aspartate N-acetyltransferase)
- ELP3 (elongator acetyltransferase complex subunit 3)
- GNPNAT1 (glucosamine-phosphate N-acetyltransferase 1)
- KAT14 (lysine acetyltransferase 14)
- KAT2A (lysine acetyltransferase 2A)
- KAT2B (lysine acetyltransferase 2B)
- NAA10 (N-alpha-acetyltransferase 10, NatA catalytic subunit)
- NAA11 (N-alpha-acetyltransferase 11, NatA catalytic subunit)
- NAA20 (N-alpha-acetyltransferase 20, NatB catalytic subunit)
- NAA30 (N-alpha-acetyltransferase 30, NatC catalytic subunit)
- NAA40 (N-alpha-acetyltransferase 40, NatD catalytic subunit)
- NAA50 (N-alpha-acetyltransferase 50, NatE catalytic subunit)
- NAA60 (N-alpha-acetyltransferase 60, NatF catalytic subunit)
- NAA80 (N-alpha-acetyltransferase 80, NatH catalytic subunit)
- NAGS (N-acetylglutamate synthase)
- NAT10 (N-acetyltransferase 10)
- NAT14 (N-acetyltransferase 14 (putative))
- NAT16 (N-acetyltransferase 16 (putative))
- NAT8 (N-acetyltransferase 8 (putative))
- NAT9 (N-acetyltransferase 9)
- SAT1 (spermidine/spermine N1-acetyltransferase 1)
- SAT2 (spermidine/spermine N1-acetyltransferase family member 2)
- SATL1 (spermidine/spermine N1-acetyl transferase like 1)

Gene group: GCN5 related N-acetyltransferases
References: PMID:15581578.
Identifier: HGNC group 1134
Parent terms: subgroup of N-acetyltransferases (NAT)
